microRNA set: mir-8
Species: Rattus norvegicus
Database: miEAA, miRBase Family precursor

microRNAs (7):
rno-mir-141, rno-mir-200a, rno-mir-200b, rno-mir-200c, rno-mir-3548, rno-mir-3575, rno-mir-429
